GO term: regulation of growth plate cartilage chondrocyte differentiation
Species: Gallus gallus
Database: Gene Ontology annotations
Description: Any process that modulates the rate, frequency, or extent of the process in which a chondroblast acquires specialized structural and/or functional features of a chondrocyte that will contribute to the growth of a bone. A chondrocyte is a polymorphic cell that forms cartilage.
Identifier: GO:1902733
Parent terms: is a regulation of chondrocyte differentiation involved in endochondral bone morphogenesis
Regulates: regulates growth plate cartilage chondrocyte differentiation
Aspect: biological process
Evidence codes: IMP mutant phenotype

Genes annotated directly (2):
- IHH (indian hedgehog): involved in, IMP PMID:23928032
- PTHLH (parathyroid hormone like hormone): involved in, IMP PMID:23928032
